positive regulation of excitatory postsynaptic potential
Canis lupus familiaris, Gene Ontology annotations

Any process that enhances the establishment or increases the extent of the excitatory postsynaptic potential (EPSP) which is a temporary increase in postsynaptic potential due to the flow of positively charged ions into the postsynaptic cell. The flow of ions that causes an EPSP is an excitatory postsynaptic current (EPSC) and makes it easier for the neuron to fire an action potential.

Identifier: GO:2000463
Synonyms: positive regulation of excitatory post-synaptic membrane potential
Parent terms: is a positive regulation of signal transduction; is a modulation of excitatory postsynaptic potential
Regulates: positively regulates excitatory postsynaptic potential
Child terms with annotated genes: positive regulation of mini excitatory postsynaptic potential (1)
Aspect: biological process
Evidence codes: IEA electronic annotation

Genes annotated directly: involved in, IEA (8):
- CHRNA7 (cholinergic receptor nicotinic alpha 7 subunit)
- CUX2 (cut like homeobox 2)
- NETO1 (neuropilin and tolloid like 1)
- NLGN1 (neuroligin 1)
- NLGN2 (neuroligin 2)
- SHANK1 (SH3 and multiple ankyrin repeat domains 1)
- SHANK3 (SH3 and multiple ankyrin repeat domains 3)
- STX1B (syntaxin 1B)

Further genes annotated to more specific terms (1):
- ADRB2 (adrenoceptor beta 2)
